# response to lipid hydroperoxide

Organism: Sus scrofa
Source: Gene Ontology annotations
Aspect: biological process
Evidence codes: IEA electronic annotation

Any process that results in a change in state or activity of a cell or an organism (in terms of movement, secretion, enzyme production, gene expression, etc.) as a result of a lipid hydroperoxide stimulus. Lipid hydroperoxide is the highly reactive primary oxygenated products of polyunsaturated fatty acids.

Genes annotated directly (1):
- APOA4 (apolipoprotein A4): involved in, IEA

Further genes annotated to more specific terms (1):
- MGST1 (microsomal glutathione S-transferase 1)

Identifier: GO:0006982
Synonyms: response to LHPO
Parent terms: is a response to hydroperoxide; is a response to lipid
Child terms with annotated genes: cellular response to lipid hydroperoxide (1)
